BEND5 (Homo sapiens): relations recorded in curated interaction databases

BEND5 interacts with APP (BioGRID) [PMID 21832049]; BUD31 (IntAct/BioGRID) [PMID 25416956]; CFTR (IntAct) [PMID 35156780]; CTNNBIP1 (IntAct/BioGRID/HPRD) [PMID 16189514]; DDR1 (IntAct/HPRD) [PMID 16169070]; EIF3D (IntAct/BioGRID) [PMID 25416956]; ERBB3 (IntAct/BioGRID) [PMID 31980649]; FAM161A (IntAct/BioGRID) [PMID 25416956]; FXR1 (IntAct/BioGRID) [PMID 21653829]; GFI1B (IntAct/BioGRID/HPRD) [PMID 16713569]; GORASP2 (IntAct/BioGRID) [PMID 21516116, 25416956, 29892012]; GRAP2 (IntAct/BioGRID/HPRD) [PMID 16189514]; HOXA1 (IntAct/BioGRID) [PMID 21653829]; LCE1B (IntAct/BioGRID) [PMID 25416956]; LMO3 (IntAct/BioGRID) [PMID 32296183]; MAP1LC3A (IntAct) [PMID 20562859]; NTAQ1 (IntAct/BioGRID) [PMID 32296183]; PIMREG (IntAct/BioGRID) [PMID 26871637]; PRKAB2 (IntAct/BioGRID) [PMID 24722188, 25416956]; PTGR2 (IntAct/BioGRID) [PMID 32296183]; RTP5 (IntAct/BioGRID) [PMID 25416956]; SMARCD1 (IntAct/BioGRID) [PMID 32296183]; TSC1 (IntAct/BioGRID) [PMID 21653829]; TSPOAP1 (BioGRID) [PMID 24722188]; UBE2I (BioGRID) [PMID 25416956].
BEND5 interacts with USP2 (IntAct/BioGRID/HPRD) [PMID 16189514]; USP20 (IntAct/BioGRID) [PMID 25416956]; USP7 (IntAct/BioGRID/HPRD) [PMID 16713569]; VPS25 (IntAct/BioGRID) [PMID 25416956]; ZGPAT (IntAct/BioGRID) [PMID 25416956, 26871637]; ZNF417 (IntAct/BioGRID) [PMID 25416956]; ZNF688 (BioGRID) [PMID 26871637]; ZNF785 (BioGRID) [PMID 26871637].